Organism: Mus musculus
Source: Alliance of Genome Resources curated wild-type expression
Aspect: anatomical structure

Genes expressed here (10):
- Dct (dopachrome tautomerase): (TS23, immunohistochemistry) PMID:32580934
- Atoh1 (atonal bHLH transcription factor 1): (TS24, knock-in reporter) PMID:19782676
- Eepd1 (endonuclease/exonuclease/phosphatase family domain containing 1): (TS21, RNA in situ) PMID:16139508
- Ptch1 (patched 1): (TS22, RNA in situ) PMID:9115210
- Bmp4 (bone morphogenetic protein 4): (TS23, knock-in reporter) PMID:23226340
- Shh (sonic hedgehog signaling molecule): (TS22, RNA in situ) PMID:9115210
- Col4a1 (collagen, type IV, alpha 1): (TS23, immunohistochemistry) PMID:32580934
- Emilin3 (elastin microfibril interfacer 3): (TS21, RNA in situ) PMID:22334695
- Pax3 (paired box 3): (TS20, immunohistochemistry) PMID:16316407
- Gpx3 (glutathione peroxidase 3): (TS24, RNA in situ) PMID:9508085

Further genes annotated to more specific terms (7):
Cyp11a1, Por, Col6a1, Fdx1, Hsd3b, Tead3, Zfp354c

Structure: trunk skin
Identifier: EMAPA:37278
Parent terms: part of skin; part of trunk
Child terms with annotated genes: abdominal segment skin (6); chest skin (1)
